# Y chromosome

Organism: Canis lupus familiaris
Source: Gene Ontology annotations
Aspect: cellular component
Evidence codes: IEA electronic annotation

The sex chromosome present in males of species in which the male is the heterogametic sex; generally, the sex chromosome that pairs with the X chromosome in the heterogametic sex. The Y chromosome is absent from the cells of females and present in one copy in the somatic cells of males.

Genes annotated directly (2):
- CDK2 (cyclin dependent kinase 2): located in, IEA
- SIN3B (SIN3 transcription regulator family member B): located in, IEA

Identifier: GO:0000806
Parent terms: is a sex chromosome
